Organism: Homo sapiens
Source: Harmonizome dataset Pathway Commons Protein-Protein Interactions
Set type: interacting protein
Association: protein-protein associations from low-throughput or high-throughput protein-protein interaction data
Measurement: association by data aggregation

Genes (1755):
CSTB, LARP4B, CRYBG1, LIMS1, MAPKAPK5, ACIN1, TARDBP, GOLGA4, NR3C1, SNRPD3, GTPBP10, SOX15, IRGQ, ACAD11, GULP1, AIFM1, SNRPG, ZNF638, EPB41L4A, PICALM, CNOT1, NSMAF, OTUD6B, ESF1, XRCC6,
CDC16, IK, AHNAK, KIF21A, MVP, SFXN3, LIN7A, VPS36, NME1, SNRPB, CAD, IKBIP, MTREX, TSR1, PSMD13, HSP90B1, PAXIP1, ACACA, PSMD11, POF1B, DAZAP1, MRPS18C, RMDN3, EXOSC10, TRIP13,
LLGL2, EIF2AK2, RPL28, CAPRIN1, RPS9, SNRNP200, RBM28, SDHA, ACLY, MYL6B, MARS1, NFIC, TMED10, SLC7A6, MRPS22, RRP1, PAIP2, TFRC, MAP1S, PDHB, MRPS18B, CCT8, RUVBL2, PRPF19, CDSN,
RING1, NSUN5, PLRG1, PABPC3, DNAH1, MLKL, RPS3A, TFB2M, UBL4A, NUP93, INTS12, DDX5, PYGL, GLIPR2, TTN, DIAPH3, MTA2, HSDL2, LRRC15, CAPG, DSG4, CUL3, LDLRAP1, ZNF787, DDX1,
PACS1, HSPD1, EHD1, TFPI, BLM, ARHGEF1, CTNND1, HCFC1, PRRC2A, CUL1, SMC3, DLGAP4, STRAP, GPC6, NBN, YY1, SUPT16H, MRPS31, TOP1, HBS1L, FANCI, SMU1, EIF3K, POLR2H, PRRC2C,
YTHDF1, HSPE1, RPS21, EXOC7, KRT14, TSLIG3C, DOCK2, RBBP6, BZW1, DECR1, SERPINH1, AFG2B, NUMA1, KRT13, NUP85, PRPF40A, MYL6, GSTP1, CTSA, PUM2, HR, SIN3A, POLB, USP10, MAP2K2,
PRH2, EPDR1, PARP1, PRPF3, H2AC4, PRMT5, RAD18, ENO1, TRIM25, CTSG, RBBP7, YWHAQ, EIF3L, RBMX, PABPN1, NCOR1, NUP155, DARS1, AP1B1, EIF2S3, ARPC2, NOL7, CDC23, NIPBL, HAT1,
AAAS, S100A11, LARP1, H2AZ2, RRBP1, PPP2R1A, SAFB2, H1-10, SYNCRIP, NSRP1, FGFBP1, HSPA6, RPL18A, SMURF1, H2AC7, PSME3, CTSD, MRPL22, CCAR1, RACK1, ZNF239, NOP2, RBM43, USP39, RPL35A,
VTN, MICU1, SFN, HNRNPUL2, ATP6V1C1, CCNB1, CGN, LYZ, POTEF, ANKFY1, RPA2, NOP14, HNRNPA1, CLP1, CD101, FYTTD1, BPIFC, NCOR2, HARS1, PLOD3, RAB7A, DHX30, AZU1, SMC2, NR2F2,
SMC1A, HNRNPA3, XRN2, SNRPD1, PKP1, WDR5, NMT1, OXSR1, SLC25A6, EEF1A2, RPN1, H2BC3, SF3B3, NUDC, SRPRB, NUP37, EXOSC3, SMARCB1, PBRM1, HSPA12A, RDX, KRT2, PUS7L, KRT6B, PABPC1,
CCDC86, C1orf35, SMARCA5, GATAD2A, RANBP2, TGM3, RPLP2, KIF2A, TRIP12, UBD, RPL7A, MARCKS, FUS, SIPA1L2, CLIC1, AHSA1, DDX21, SPTAN1, PKM, GTF3C5, KLF3, ANXA2, SON, GRSF1, RPL5,
PAK4, RPL10, LYAR, RUVBL1, WDR33, YTHDC2, ZCCHC8, ACTBL2, TPR, CLTC, NELFCD, EIF2S1, EIF4G1, PPP2R3B, SMURF2, PFN1, DDX17, XPA, POLR2E, PPIA, CCNG1, THRAP3, SCN1A, MYLK2, FLNA,
POFUT2, FN1, ANXA1, H2BC26, POLR3B, DIS3L2, UNC45A, FUBP3, ANAPC15, DOK7, EIF3M, MAPKAPK2, IGHM, MRPS35, CALD1, AURKB, MAD1L1, LANCL1, HNRNPA1L2, DNAJB1, JUP, COLGALT1, KRT85, ZFP91, GPKOW,
NAT10, CSNK2B, MRPS27, HSPA1B, MAPK14, DENND6B, CDK12, EHD4, KHDRBS1, ZC3H15, RBMS1, RPL35, EIF5B, SRSF6, HSD17B10, NEDD4, NUP42, POLR3E, EIF4H, KRT75, ACADM, TMEM214, KPNA2, DHX16, MORF4L1,
PIP, TAF1, NOC4L, RPL8, PPP2R2B, RARS1, SRPRA, SMARCAD1, EIF3C, RPL13A, STRBP, GTF3C3, DDX18, DDX6, H3C2, HIP1R, TTK, ACTN3, POLR2I, GUF1, GTF3C2, PSMC3, RPS19, SEC24B, FARP1,
BCAS2, RPL3L, ADD1, MYO15B, PSMC2, NFATC2IP, RTCB, RBM34, THYN1, RBM14, DHX15, YWHAZ, ETV6, SRSF11, HS2ST1, PRR15, PSMA6, COPA, WDR12, CYP4Z2P, HSPA9, SMAD2, AUH, MPHOSPH10, PARVA,
ATR, WDFY3, SEC24C, DHRS2, CHD4, PLK1, COPB1, NCAPH, UBB, UCHL5, H1-0, TFG, ADD3, C8orf33, COPS6, MTDH, SF3A2, FLG, TNRC6B, SF3B1, SRP19, UBE2M, PROSER2, PARVB, ANXA4,
SPATS2L, SURF1, KCNH2, VCY, AP2A1, TUBB4B, CLTCL1, GTPBP1, ROCK2, ATG3, NOPCHAP1, CMSS1, DGAT2L7P, XPO6, RPF2, BCLAF1, TRMT2A, EXOSC5, PNO1, ACOT9, DAP3, SPC24, SEPTIN9, SNU13, PTBP1,
LSM2, H2AC25, KRT3, PABPC1L, SMCHD1, GABARAPL2, TSLIG3B, POLR3C, KEAP1, TPI1, HSPA7, SREK1, FXR1, H2AC14, NIF3L1, PPP1R10, GRWD1, BMS1, PPP3CB, RPL31, GSPT1, QPCT, TIMM50, DRAP1, NEK9,
OLA1, HNRNPD, NIP7, NCBP3, CTTN, FMR1, AGL, BCKDHA, CDC5L, DDX50, RPS12, UBA52, RBM4B, DHX8, DDX54, TUBB, TRUB1, RPL37, CHM, RBM17, PHB1, RPS4Y1, INTS3, TOGARAM1, PRKAG1,
RPS8, RPS4X, HNF4A, HMGB1, MATR3, PEG10, SCYL2, DDB2, SART3, CCDC106, TRIM44, ESR1, CIRBP, PSMD2, EIF5A2, BUB1B, NUDT21, CAT, KRT10, NOA1, HEATR4, BCL7C, RPS26, AIMP1, LSG1,
PARP2, MRPS15, YBX1, CDKN2AIP, RBM15, GNA14, SSBP1, MAX, RNASE3, NCOA3, RACGAP1, MDH2, NFKB1, BANF1, OLFM2, PRKAA1, EPB41, MRPS28, CAMK2G, TNK2, CWC15, TMPO, PRMT1, ILF2, FLNB,
DYNC1LI1, MCCC2, METTL1, RAD50, KBTBD6, RPL18, MTPN, RBM3, BAZ1A, NACA, CSTA, H1-2, EXOSC7, HIRA, AARD, EIF4A3, XRCC5, NOP56, SNRPE, ATP5F1B, BUD31, PSMC4, PATL1, LRWD1, EXOC2,
SNUPN, ABCF1, DNAJC10, HDAC2, NACC1, MOV10, PCLO, PRDX3, IARS1, H1-5, DPF2, H1-4, CHCHD1, LDHB, HKDC1, SSB, RAE1, HNRNPUL1, HCFC2, LSM1, HMGB2, DPY30, CTNNA1, VIM, CCT4,
F7, PDCD6IP, SNRPB2, CCNT1, PIP4K2A, HEXIM1, CCDC124, EIF3E, MYO1C, GARIN6, SYMPK, RPL36, FTSJ3, BABAM1, SRP68, TRIM56, RNF2, MPO, AMPD1, GVINP1, CSK, MRPS11, RANGAP1, TARS2, C19orf53,
DLST, CDC42, POTEE, FGF12, PSAP, CALML5, DDB1, CNN1, GCN1, SMARCD1, PRP4K, RPL3, LRRC59, RAB15, H2BC18, RANBP6, KRT80, EIF3F, CALU, ALKBH5, NBPF8, DEPDC7, H2AC19, IQGAP1, DDX3X,
EPB41L1, PCF11, RPL22, RBM22, MED4, MED16, GUCY2F, RCBTB1, PRKCI, CCDC59, KRT82, KCTD12, EEF1B2, EEFSEC, TBC1D22B, PDCD6, GPI, ATG7, CKAP4, DUS3L, PFKP, NELFE, ASCC2, AGO2, RPS13,
PES1, ATM, POM121, DLD, PGAM2, ARFGEF2, ILK, EXOSC9, DNTTIP1, KPNA1, BZW2, ACTR3, CMAS, TUBG1, STIP1, PPIL4, H2BC13, RPS20, PHB2, SUZ12, CYP2C8, TSR2, UBTF, H2BC7, PPP1CC,
YAE1, HPRT1, RAB3GAP2, WAPL, EEF1E1, EIF4B, PSMD1, RBM26, NELFA, RFC3, TUBB1, RPS3, PATZ1, VASP, IFRD2, DYNC1LI2, EXOSC4, NAA38, RPS24, S100A9, TIMM17B, TFAM, METTL16, MYC, TUBA4A,
S100A7, MTHFD1, G3BP1, CDK4, SRSF4, SHROOM3, BRIX1, NDC80, SMARCC1, ARF1, KARS1, TRMT112, TIAL1, KYAT3, RPUSD2, RPS5, MGME1, PPP2CA, EXOC1, PSIP1, LIN28B, EPB41L2, UNC80, DUT, CARM1,
PABPC4, ORC2, NR2F6, THOC1, HSPA5, PELP1, POLE, AAK1, CSNK2A2, ARID1A, TRMT6, SMARCE1, HNRNPH1, SLC1A3, RPS16, SEC31B, SND1, MSL3, RFC1, RFC4, CPSF3, PRPH, BARD1, CFL1, NARS1,
SHMT2, MRPL16, RPN2, EZR, CTNNB1, DEXI, CDC73, RPL38, NSUN2, AAMP, POLG, SERPINB2, ATG4B, CYREN, DDOST, DHX9, ACTA2, RPL4, HYOU1, RPL32, INTS13, ORC3, EXOC3, TOP2A, PRKCZ,
FLNC, SGPL1, HNRNPLL, H1-3, FBL, SRPK2, PARP4, EPRS1, NUSAP1, CLCF1, SEC24A, ARCN1, HELLS, MED14, EBNA1BP2, TOX4, COPS5, PPA1, EEF2, SPRR1B, AKAP8, NELFB, COA6, GTF3C1, ALDOC,
NUP62, SLX9, EBAG9, SPANXN4, FOS, CNP, SRRM2, EEF1A1, LIN7C, AZGP1, ELAVL1, RTRAF, POLD1, PCCA, DECR2, KTI12, CAND1, SUB1, H2BC14, HSP90AB1, KRT6C, ZC3HAV1, ASXL1, TAGLN2, KRT17,
PDLIM7, MRM1, GYS1, EIF4A1, RECQL, SRPK3, MARK2, DHX57, WDR11, S100A10, H2AC6, C1QBP, NOP53, NCAPG, MAP4, HDLBP, SPTBN1, POLRMT, DDX55, EHHADH, CELF2, RPA1, RPS17, FAU, VSIG8,
EPS8L2, NOB1, NUP107, NAP1L4, DDX24, RPL19, KANSL2, RPS6KB2, RCC1, MSH6, RPL13, GART, U2SURP, HNRNPM, POLR2A, RABEPK, UBA5, GTF2E1, COPG1, NOM1, MRPS23, SSR1, NUP205, H2AX, RNASEH1,
SEPTIN7, ESRP2, ZC2HC1A, U2AF2, NUP50, DSP, TAF12, EXOSC1, POP5, DDX27, KHSRP, TSG101, EXOSC2, TMC1, SNRPD2, USP48, SMARCAL1, TSLIG2, NR2C2, CAPZB, ERI1, NPLOC4, ACTB, FAM120A, PNKP,
RPL12, SLK, TRIM24, RPL36AL, LARP1B, PRPF39, PRKDC, YWHAE, ZNF326, RAB1A, TBC1D2B, RPS7, PCCB, CCT6A, HSPA4, BUB1, STAM2, TTBK2, RPTN, H2BC21, MAP2K3, MRPL45, EWSR1, NUDT1, RRP1B,
SRSF9, GARS1, GYG1, VPS33B, MAP4K4, GNL3, FHOD1, CPSF1, PLS3, DCTN1, H2AJ, TAOK1, TOP2B, DDX19A, KRT71, RPS28, TCOF1, LIG3, SCAF11, NAP1L1, MRPS9, RPL17, BCL2L2-PABPN1, SRSF3, RBM25,
GSN, HIPK3, HNRNPA2B1, IMP3, HSP90AA2P, SERPINB13, PKP3, SHOC2, LSM7, NOP9, DCTN2, MAP2K7, PTCD3, MSH3, RPL7L1, MGMT, H3-4, KRI1, DNM2, GFAP, CCDC28A, TBC1D15, NUCLEOLIN, RTCA, HNRNPU,
DYNC2H1, DIMT1, ACOX1, DDX19B, PGD, TSLIG3A, SRSF7, TBL1XR1, COL17A1, FERMT1, BTAF1, CAMSAP3, DYNC1H1, TUFM, EMD, CLIP4, DSC2, AP3B1, TAF15, NR4A1, FTO, CPT1A, COPB2, TMEM14B, S100A8,
H2BC15, RPP30, ACTR2, HNRNPDL, PIK3R4, PABPC5, H3C15, CCT7, RPL27A, ATXN2L, PAICS, BRD8, TSN, INTS1, NOC3L, RBM19, SPACA9, POLD3, ARF4, TIA1, EXOC5, AFG2A, ASPH, PCBD1, RBM27,
LUC7L, ALDH2, THOC2, PWP2, CSNK2A1, SLC25A3, TJP1, NKRF, WBP2, ASB2, TEFM, SDF2L1, IGKV1-5, POLG2, SPRTN, PRPF8, MTHFD1L, ETF1, KRT78, AP2M1, RBM42, PSMB2, CLPB, SIRT7, COPS3,
SERTAD1, ATRX, MED17, TMEM160, FASN, UPF2, TRA2B, RAB11FIP5, SPRR4, RBMXL2, INTS10, SDHB, RPL34, RPL6, FARSB, MED1, MSH2, ZC3HAV1L, SQSTM1, ECH1, ATG16L1, EMG1, KDM1A, ABCF3, H2BC12,
ENAH, SMN2, LSM14A, DNAJA1, EEF1A1P5, RPL26L1, YTHDF2, DKC1, THEM6, UTP14A, MRPS12, SNW1, DYRK1A, POLR2B, KDM4D, LSM6, PSMD4, SLIRP, MAPK6, UBE2N, RAB39A, SYNGAP1, VRK1, NIPSNAP2, GPC4,
CAPZA1, XRCC1, DDX47, NSF, GABARAPL1, PSMB5, CDC27, MKI67, MPP2, GATAD2B, POLD2, USP7, MRPS14, RPS19BP1, MNDA, SRRM1, VARS2, WDR36, DBR1, AURKA, EPPK1, IMPDH2, EIF3H, DDX23, CPSF6,
RPL30, IPPK, NIBAN2, RBM47, KRT1, PSPC1, EIF3I, SRP54, RPL13AP3, RPL27, ANAPC5, FASTKD2, MOGS, SF3B4, GAPDH, CNOT8, PRPF4, MORF4L2, MED12, DIAPH1, ANLN, TUBA1C, CSDE1, AIMP2, DSG1,
UBAP2L, RNMT, NUDT16, MCM3, TRIM45, LGALS3BP, DNAJC9, MRPL40, NXF1, CFAP410, IGF2BP1, KIF4A, RPS6KA4, PPARG, PRPF6, TUBA1A, MCM5, LONP1, LLGL1, RAMAC, ATP1A2, RAD51AP1, LETM2, STBD1, IFI16,
ELOF1, ALDH9A1, MRPS21, RFC2, ABT1, CELF1, SEC61B, DNAJC13, DNM1L, TRAP1, LRRC40, DYNC1I1, GNL2, WDR77, CALM1, H2AC13, HADHB, RBM10, H2BC12L, KMT2D, TUT4, CHEK1, INTS15, YWHAB, RAD21,
RPS6, ARHGEF2, HNRNPL, ATP5F1D, ATP6V1G2, PUS7, P4HB, PEBP1, LAS1L, KIFBP, NOP16, HSPA4L, TRIM21, EIF4E, NUP153, ZCCHC3, EIF3D, SF3A1, HSPB1, SEPTIN2, ACTN1, CPNE3, HARS2, TERF1, RAB33B,
POLR3F, RPL29, SRRT, NONO, RPS14, TBL2, RBBP4, SETX, PCBP2, ZNF510, CNBP, EML4, THOC6, LGALS7B, RALY, MED24, SUGT1, HSD17B4, ALYREF, RPL15, NUP133, POLR3A, WDR62, HNRNPC, COPG2,
ALDH3A2, NCCRP1, FEN1, PPP1CA, RPP38, SUPT4H1, NSUN4, PSMC6, RPSA, NRIP1, HYCC2, ANK2, GTF2I, ASF1B, KIF2C, RPS11, SERPINB3, NUP98, SAP18, SERBP1, ACAT1, KRT4, BICD1, ASCC3, KRT6A,
EIF4G2, CAVIN1, STAU1, SMC4, U2AF1, RBBP5, DOK1, ACTR1A, CGGBP1, POP4, UBE2S, PUF60, HSPH1, TMCO1, EEF1G, PEG3, VASN, LUC7L3, MRTO4, LRRC47, NUP188, ALB, PREPL, HACD3, IPO5,
CHD1L, SMARCC2, YARS2, TMX2, SEH1L, ESR2, SF3B5, NUDT16L1, HNRNPA0, KRT77, DDX56, PNN, PFN2, MAGOH, LAD1, API5, KRT76, AHCY, ACTL6A, SNRPC, EPB41L5, NOLC1, IPO9, PFKM, RPS4Y2,
CALR, MYO3B, TDP1, RSL1D1, LSM3, SNRPF, MAP1B, CPSF4, PDXK, EXOSC6, PBXIP1, NOC2L, GTF2B, SUPV3L1, CCT2, PSMB1, MYO1B, HMGB3, IGHG2, RARS2, UHRF1, NPM1, METTL13, TCP1, BYSL,
CWF19L1, ZC3H4, RPL36A, TTLL7, KIF11, SRSF10, CBR3, RO60, AP2B1, CTPS1, NUP54, SRSF2, MED23, MIF, SFPQ, H2BC11, LUC7L2, ATP5MG, IGF2BP3, COBLL1, TUBB3, BUB3, RPS29, WIZ, GIGYF1,
RCC2, HLTF, PRDX4, POP1, ZNF512B, KRT33B, RPS27L, MRPL44, GRB7, H2AC20, DARS2, H2BC5, CBS, ISG20L2, MCCC1, DDX46, KCNAB1, DDX39B, TJP2, TRA2A, TEX10, ANKRD30B, TUBA3E, RPL10L, HRAS,
SNRNP70, SSR4, RBM4, VDAC2, DNAJC8, APOBEC3B, SRP9, LMNA, RPS18, DDX39A, GSDME, CHTOP, HDGF, GABARAP, KATNAL2, EDC4, TADA2A, DNAAF4, PSMC1, RPS23, ME2, CSTF1, KRT5, SMARCA2, CDK1,
ADNP, PDAP1, APOBEC3C, RBM45, G3BP2, GTPBP4, KIFC1, CHD7, HMGN3, APEX1, UBE2Q1, RBM39, SNRPA1, GTF3C4, DOCK1, SNRNP40, AGO1, EIF1AY, SYNE1, POLDIP3, METTL17, KRT35, PGK1, CPSF7, HNRNPR,
PGAM5, ATAD3A, LRRC1, KRT31, ATG2A, HNRNPAB, DRG1, TRMT61A, PHGDH, TWF1, DIS3, HADHA, RPL7, UPF1, LDHA, PRDX6, ATP5PB, TGM1, NARS2, C18orf32, SNRPA, ARRB1, PRKRA, FLCN, CWC27,
SDAD1, AQR, SERPINB4, TMA7, NBR1, SAFB, LARS1, APBB1IP, CNN3, MED27, CENPV, TECR, PKN2, RPL26, IGF2BP2, RCN2, HSPA1L, SRP14, RPLP0, TRIM28, THUMPD1, HTATSF1, EIF3G, DTYMK, PSMC5,
UQCRC2, SEC23A, H2BC9, SF3B2, PRPF38B, POLR2C, ATP5F1A, ARAP1, ILF3, RPL14, ARF5, HSPA8, MIDEAS, NCBP1, PLOD1, KCNAB2, RFC5, PURA, SMARCA4, SMTN, MRPL11, LRPPRC, GAR1, COXFA4, HNRNPF,
KLF16, GMPPA, FIP1L1, MRPL48, AKAP9, POLR3D, EIF3A, SCAF4, VPS13D, LSM14B, GEMIN5, SLC25A5, S100A16, RPL23, CCT3, GTF2E2, CSNK1A1, EIF3B, SURF4, DDX3Y, MAPKAPK3, TAF9, KPNB1, PRPF31, RPLP1,
KRT24, RPS10, GLA, RPL39L, UBC, PPP2R1B, HNRNPH2, MPG, TUBGCP2, ASF1A, H4C6, MAGED2, RIF1, MDN1, EFTUD2, INTS14, RPL24, DDX42, RPS2, YBX3, RRS1, DDX41, CLASP2, MAP2, GNB3,
NUP58, MYBBP1A, TLN1, DLAT, CHD3, NCAPD2, AMMECR1L, POLR1C, CCT5, FNIP1, PCMT1, SRP72, LARP4, MRPS2, PSMD3, FLG2, TF, BAG4, ATIC, RPS15A, PRDX2, YTHDF3, RASAL3, EIF2S2, GEMIN4,
CHERP, WDR45B, DHX36, CHLSN, SUPT5H, NUP214, ANXA7, RPS15, HP1BP3, HEXIM2, FUBP1, CSTF3, MRE11, MRPS5, RXRB, NME2, POGZ, RPL11, PDIA6, PUS1, CDK9, PPARGC1A, CSTF2, WDR18, PECR,
RPS27, PCBP1, HSP90AA1, PAK1, MARCKSL1, SF3A3, PWP1, SEC23B, HLA-B, RPA3, SAMHD1, SNRNP27, MLH1, BUD23, NUP35, CRKL, CCNB3, MYH9, GRPEL1, RPL10A, TUBB2A, RPS6KA1, RRP12, NUF2, DUX3,
RIOK1, SLAIN2, MBD3, TOE1, ENO2, KRT16, NUP43, GM2A, CHD8, HNRNPH3, RBM12, WDR6, RPL23A, CDK3, ARG1, QARS, DIDO1, RCOR1, SSRP1, ERH, NIPSNAP1, CKAP5, DCD, ATP5PO, TRIM29,
ANAPC1, FAM91A1, KRT9, ACTC1, POLR1A, TP53, NUP88, ACTG2, STAG1, RPL21, RPL37A, ATP5F1C, SRSF1, SRPK1, A1CF, CPSF2, NCOA7, PDIA3, PDF, HDAC1, CKB, PSMD12, TMEM252, ZRANB2, MRPS34,
SART1, TXN, CANX, MED13, RPS25, PRDX1, DHX38, EXOC4, TENM3, PTBP3, EIF6, EIF5A, PIN4, CSE1L, LGMN, H2AC12, HNRNPK, H3-3A, PLEC, CCDC88C, H2BC17, DMAP1, MAZ, NUP160, GOLGA3,
NUP210, TUBGCP3, RHOT2, KIF27, GCC1

Gene list: SRSF5
serine/arginine-rich splicing factor 5. The protein encoded by this gene is a member of the serine/arginine (SR)-rich family of pre-mRNA splicing factors, which constitute part of the spliceosome. Each of these factors contains an RNA recognition motif (RRM) for binding RNA and an RS domain for binding other proteins. The RS domain is rich in serine and arginine residues and facilitates interaction between different SR splicing factors. In addition to being critical for mRNA splicing, the SR proteins have also been shown to be involved in mRNA export from the nucleus and in translation. Two transcript variants encoding the same protein have been found for this gene. [provided by RefSeq, Sep 2010] (NCBI Entrez Gene Database, 6430)
Link: http://www.ncbi.nlm.nih.gov/gene/6430
